detection of biotic stimulus
Mus musculus, Gene Ontology annotations

The series of events in which a biotic stimulus, one caused or produced by a living organism, is received and converted into a molecular signal.

Identifier: GO:0009595
Parent terms: is a response to biotic stimulus; is a detection of stimulus
Child terms with annotated genes: detection of tumor cell (1); detection of cell density (13); detection of external biotic stimulus (29)
Aspect: biological process
Evidence codes: IDA direct assay; IEA electronic annotation; ISO sequence orthology; TAS traceable author statement

Genes annotated directly (2):
- Nlrp3 (NLR family, pyrin domain containing 3): involved in, IDA PMID:18403674; IEA; ISO
- Nod2 (nucleotide-binding oligomerization domain containing 2): involved in, TAS PMID:15967716

Further genes annotated to more specific terms (42):
Tlr4, Ssc5d, Pglyrp4, Clec4n, Srpx, Pglyrp3, Itgav, Nf2, Crtam, Atf2, Tlr1, Trem2, Naip1, Tlr6, Nlrc4, Clec7a, Naip6, Ly96, Naip5, Pglyrp2, Lats2, Nr4a1, Smo, Naip7, Dach1,
Naip2, Tspo, Cdhr2, Scarb1, Fap, Tlr9, Parg, Lbp, Nod1, Pak1, Tlr2, Stk3, Ahr, Ywhab, Pglyrp1, Cd209b, Casp4
